Organism: Homo sapiens
Source: Harmonizome dataset JASPAR Predicted Human Transcription Factor Targets 2025
Set type: transcription factor
Association: target gene-transcription factor associations predicted using known transcription factor binding site motifs
Measurement: association by computational motif search

Genes (2500):
H4C15 H3C7 H2BC4 TRIM6-TRIM34 FAM25G PRR20E CADPS GDNF KRTAP10-6 HNRNPCL4 FOLR2 CDKN1B ADH7 GNAT3 PPM1A FBXO4 H3C13 NFATC2IP CXCL10 H2AC11 KCNN4 SLC19A3 TMEM236 C1QTNF1 PRNP
RANBP17 CT45A8 CRK PINX1 MTFP1 ENPEP AKAP17A TMPRSS7 COX8A ADH1C CHIC1 DDA1 CRIPTO3 RANBP2 RPL7L1 NDUFAF4 MIA UBE2Z NLRX1 GBP5 RGL4 KRTAP10-2 DNAJC5 OR4F17 PPL
HYLS1 GEMIN4 POLR2J3 DEFB103B TTK GPAT2 TPST2 SMARCAL1 SCART1 ATOSA CCDC9 ARMC12 ABRAXAS2 CHGA PNKD PTCRA HUS1B MMACHC SERPINF1 DNPEP PM20D1 P2RY8 RNF44 OPN1MW3 ZNF714
ADCY10 ZNF573 CD68 TMEM97 AGO4 TMPRSS11B SLC30A8 MOV10 AKR1B10 BCL2A1 MAST2 ACKR4 POC1B-GALNT4 DHDDS PSG8 TSGA13 CLPSL1 NOL6 CPHXL TMEM45B CBY3 ZNF660 TBP DEFB113 SPDYE2B
MYL6B SLC7A8 FAM240A TAS2R30 CD22 ITGB3 ARMCX5-GPRASP2 RNF125 TUBB GAPT RCC1L COQ10A PYDC1 NR1I3 ASL MGAM2 TM9SF4 XAF1 ZNF614 YY2 PYDC5 NUDT1 MRM2 ZNF549 ITGB1
BUB1B-PAK6 GNAI1 FGFR4 FES DDX18 OR13C3 CIITA KRTAP10-3 DEFB104B TFDP3 CGRRF1 ZNF711 RNASE7 NOMO3 NOMO1 DNPH1 DDTL MIS18A MSL3B GALC INSL5 PDHX MRLN PGPEP1L IL17REL
CCDC81 KMT5A PLIN2 TBATA ESRRG MRAS ZNF835 MPZ IFNE IQCK HDHD5 IAPP SPATA46 SPATA19 LTBP4 RGS20 ZNF678 ZNF234 OR52W1 RASGRP3 ZNF493 MAGEC2 SLC39A13-AS1 CYP3A7-CYP3A51P SLC28A1
FMO4 TSNAX-DT ACSBG1 CCDC138 SOS1 CD163L1 KRTAP11-1 SLC25A2 ARMC3 SPCS3 PLEK OR4P4 RNASE1 CYGB RD3L DNAJC3 CPA4 FCRLA ZNF821 TBL1XR1 PRSS54 GINS3 DBNL SPINT4 FBXL2
NBPF6 TRIM21 MIURF ATP6V1G2 MAIP1 LDLR OR52E8 SEM1 PSMF1 ETV2 ATF6B PNMA5 RPL36 SELENOP LRIF1 BLOC1S1 CES4A ATP6V1C1 IFIT1 SAMD9 LUM FAM13C ITGA2B CCL8 H2BC1
DDX56 SEC61G SUMF1 AMT TANK SPSB1 BEX3 KRTAP16-1 NGLY1 AZU1 CHAMP1 TPD52L1 LRRC8C-DT OR7G2 TEX14 IGBP1C SLC61A1 OR10R2 USP17L30 USP17L21 USP17L28 USP17L23 USP17L5 USP17L29 USP17L26
USP17L27 USP17L24 USP17L25 USP17L19 USP17L17 USP17L15 USP17L13 USP17L12 USP17L11 USP17L18 LHFPL2 COX18 PMPCB TTLL1 NR5A2 IL17D TSGA10IP USP17L10 GTF2I BORCS7 PMEL SERPINB2 PCDHGB4 CD36 DHRS3
LZTFL1 FABP3 LRP10 TPD52L3 ZNF80 MDM4 GTF2F2 SCGB3A2 TAS2R46 DENND3 PSG7 NCAM1 GK2 STX4 RIPOR2 CADPS2 GLIPR1L2 TYW2 TNFAIP6 TRPM1 ZNF556 SPNS1 GBP7 EMC10 GARIN5A
OR2I1 MARCHF6 RNF17 OCLN TARP ALKBH8 IBA57 ACKR1 SEC23A SOSTDC1 RDH10 NOB1 CST9L PCDHB16 UTS2B CD200R1 GSTA2 RBMY1D WNT2 KLK9 F2RL2 GABRA2 MS4A10 AKR1C1 FGF10
SPDYE1 SPDYE2 RNF128 MAP3K7CL KLRK1 KRT6C TCIRG1 FYCO1 CXCR5 HHAT PDE6B ZNF197 F11R DHX30 OR4X2 MIOX COX4I2 CDPF1 ARL8B LRRTM2 UBQLN3 TMEM254 TGFB2 RAP1A FBXO6
PDILT THADA SSTR5 NCOA3 EID1 SULT2A1 RUNX1 WDR44 TMEM106A CA6 SPPL2A MAF1 UBIAD1 ZNF263 SERPINA9 QRFPR OR1J1 SMOX RLN3 LCT HLA-E TCHH RNF133 OSBPL3 CPXM2
VSIG2 HSPB9 ZNF77 SLC6A13 ERVFRD-1 KCNMB3 SYN1 OR52E6 KCNE2 PRPS2 CLEC7A ACSM3 CABYR FTMT THY1 DUSP28 PRPF38B PLIN4 SMCO3 OR11H6 TSHB METAP2 FAM171B RAB20 STX19
SAC3D1 MRPS14 BRIP1 HPRT1 CEACAM8 SS18L2 NLRP10 HPD POU2F3 ZNF429 CHEK1 KRTAP9-6 HOXA9 MGAT5 TATDN2 HAS3 SPANXN2 TM9SF2 ITGA3 CHI3L2 ACYP1 RAD51B SLPI OR4K3 ARHGEF15
OR2F2 RBP4 FERMT3 IFT88 USP18 TRIM77 DHRS9 DEFB123 CT45A7 RERE GRAMD1B PPP1R10 SHTN1 SENP5 AP5S1 SRGAP2 PRH2 SQOR CCDC27 RRP1B S100A11 SATL1 YPEL5 DHRS7B RASSF3
PDPK1 CUL9 OR52I1 GPR160 SLC10A7 CD163 HJV ORMDL3 CHIA TGFBR1 TMCO6 SLC22A13 RBM5 COLEC11 CATSPER3 CLDN6 SEC61A1 TSPYL2 CAV2 DAND5 ARHGEF10L ZFPM2 OR4A16 CCDC150 RCN3
SPANXA2 KRTAP10-1 CYP3A5 MARK2 IFITM3 YKT6 NIPSNAP2 PVR PPP1R9B CRADD SH2D2A ST7L CD69 LETM2 OR2T10 ARHGAP33 NXPE3 MKRN2OS TIMM50 KLK12 HIF1AN IQGAP1 R3HCC1 SAA2 NPTX2
SLC33A2 SLFN14 MPP2 TEX55 SYNGR2 NDNF DEGS1 AKAP12 SDCBP2 OR5D14 FBF1 ATP10A STK11 MRPL35 CRYBB3 EPCIP GCNT7 MB H2AC4 DAG1 FAM186A CDK5RAP3 OR11G2 SPRR2A CCDC160
COX15 MIER3 CEP135 TTC29 INKA1 AOC2 UHRF1 DDX39A ZRSR2 KLK11 LARP4 ERMP1 MAN2B1 WDR83 PCDH10 B4GALNT3 CBR3 OR8G3 RBM45 CCDC22 SSX5 EXOC2 CELA3B PRAMEF14 AMBN
VAMP4 CCNT2 ARID1B BLK TACR1 KERA DET1 AK1 FAAP20 COG7 KCTD16 YIPF5 PRAMEF26 MKRN3 RNLS ATP1A4 ZNF491 RPL19 OR52H1 CNTRL OBSCN MEI1 SMR3B PI16 ODF2
PTGES HEMK2 SPDYE13 GPX8 CFAP45 CRTAC1 SERPINB9 GPR45 CALHM6 CKLF TK2 CKLF-CMTM1 SYT4 PLB1 CEP85 PNPLA2 SATB2 UQCRHL RHCE TRIM69 BPIFA3 SNRNP48 DIPK2B EIF5AL1 TNNT2
HGFAC MSANTD3-TMEFF1 ADAM2 SRARP SOAT1 OR52B6 H2AC7 GFRA1 SPMIP2 HEPACAM PDZD11 CFH ZFYVE16 SLC17A6 KNCN SMIM38 KCTD6 SBSPON GTF2IRD1 ZBTB35 EEF1AKMT4-ECE2 SYPL2 ZNF606-AS1 CLEC1B CALHM4
SIX6 MYO7B NELFCD CHRNA1 FRS2 FMOD LRRC72 CNBP MYT1L CAPN3 B3GALT4 H2AC1 PKN2 DPP6 GPR33 NKX2-8 TFAP2B SERPINA6 SLC44A2 PRAMEF20 HTR6 SPATA4 SHQ1 GOLGA6L4 RABGGTB
FAM228B SF3B6 OR7E24 TOR1B MPP7 MCTS1 ARTN OR52B4 UPP1 CATSPER2 SYT8 URAD MED12 BORCS5 RBM44 KDM5D PEBP1 VSIG10 NOM1 IL37 RBAK-RBAKDN SSX4B KNG1 B4GALT2 PPP3CA
ZNF771 OR52A5 EYA1 OR9I1 WDR64 HEATR4 TAF11L7 FCGRT DDX60L NRBP1 OR9A2 ZNF76 EXOC3 GCSAM RNF138 UBE2D4 URGCP NPIPB15 ZNF730 FBLN1 HCLS1 ARRDC3 ATF7IP NLGN3 DOT1L
GASK1B KRT35 NSUN4 OSGIN2 SNRPD2 SH2D1A CR2 LTV1 OR5K4 VRK2 SOX13 GPRC5C CCDC152 NCKAP1L TPCN1 CENPH PCBP4 MRPL34 FAM180B RBM14-RBM4 CDH13 ACSM6 DAB2 TCEAL9 RAD54L
TAF11L14 MBD3L2 NME9 COQ6 ZNF532 ASMT RIOX1 IGSF1 COQ10B ZNF480 LY96 PPIAL4E ZCCHC4 USP53 KRTAP29-1 TPD52 OGN CNPY3 JAGN1 AKNA FSCN3 NEU2 KRT24 CORO1A USP17L22
USP17L20 TEN1 SNX22 SPTBN2 TOP6BL TOR3A FASTKD4 S100G EID2 CYLC1 RBM3 NUSAP1 SLC25A41 SEC14L3 CAB39 NPIPA2 OR52N5 PTPN1 SLFN12L IFIT3 GLMN HMCES NR2C2AP OR1M1 TUNAR
VAMP7 SELENOK CASS4 CRTAP TSPAN10 EDNRA SIRAL2 MAK16 GJA10 ANGPTL7 WWP1 ZNF706 ARL6IP4 SPEGNB GBA2 OR10G7 TNFSF18 CST11 FAM216A NALF1 CALML4 RPS27 RNASE12 TTC27 EVA1A
NDUFB2 LITAFD AQP8 EEF1AKMT3 CXCL6 CR1L OR8K3 LRRC9 SLC22A24 PHF8 STIM1 PSG5 QKI LY86 FCMR PLAAT1 OR6J1 H2BC5 PPY DHFR2 PRSS16 DEFB115 CHCHD1 SAMD9L GMNN
EXTL1 DSTN TDO2 ARHGEF10 RNF43 FANCM BMX PSD4 OR1A2 PDHA2 GTSF1L TMC2 MXRA8 EHD1 ANKUB1 PCGF3 GTF2A2 HSPB1 ATOH7 NSUN3 OLR1 RP1L1 ANKH GOLGA8S GOLGA8F
AP4E1 RPS8 PRSS37 KRT73 CRYAB ZNF24 ABCB7 SMAD4 ZNF233 ATP5PB SRRM2 SYAP1 TAS2R41 ETAA1 REDIC1 ACTA2 MYBL2 OR8G5 PCED1B NLRP12 TADA1 SLC22A14 ENTHD1 CARNMT1 OR10A5
SCGB2A2 TAC4 H2AB2 OR52E2 OR52N1 LRRC52 ZNF530 IER3IP1 KCNA5 ASGR2 MDC1 LHX3 COQ8B ZFP2 HTRA3 MMP13 C1QTNF4 FMN2 GRIK5 KIF25 OR4X1 PCED1A TLR8 ZACN HTR4
FSBP STON1-GTF2A1L SYK UBC IGIP GASK1A TRIM28 BARHL1 GRM1 PCDHGB6 SLC47A1 EHD4 APOBEC4 CENATAC CDH19 SERPIND1 PXDNL OR2D3 TBX10 SEC24D MAGEH1 THYN1 ACAD8 SIGLEC15 HSD17B12
SRFBP1 IL17RB PKN3 LDHC ENGASE KPLCE TAS2R1 SPC24 TRMU SP2 SNRNP35 HEPACAM2 DEFB107A HLA-DRB3 UBTFL1 DEFB125 PLA2G15 OR10K1 PODXL ZNF473 VRK3 GIGYF2 CDK5 ARID3B SRSF10
CCNI RGS8 SH3YL1 TLL1 OR4D2 PSMA6 IFNAR2-IL10RB FGF3 CNOT7 TBC1D25 ZNF358 OTOP1 TACR2 NDUFA5 RIMOC1 ZCCHC17 SRSF9 ZNF765 TBC1D22B F12 CFC1 OR51Q1 CCDC197 CASP14 ACE
IFNA8 CMTM8 FBLL1 IFI35 KRT6B LDHAL6B SPECC1 SUPV3L1 GNG5B CEACAM6 FIBCD1 LSM2 KIR3DL1 GREM1 SLC29A3 TSPYL1 CLTRN MROH5 GFM1 H2BC17 NAE1 MRPS35 ZXDB KRT74 PPFIA1
IPCEF1 LDHB LRRC8D NANOG INPP5J HOXA3 ZNF37A DCPS RNF114 KCNQ5 TPBG XAGE1A AP2A2 CCDC50 DEFB136 TAL1 GUCY2F ARL5C NANOGP8 ZBTB8A ATG16L1 LRRC3 DNAJA4 DAZAP1 DNAJC13
LCE2B NXPH1 CRX SERINC4 BTNL8 PCDHGB1 HEATR9 TTC8 MORC1 LRRIQ3 RPL31 SLC25A37 FAM236C PLPP6 PCARE MIS18BP1 DOP1A STRADB TBC1D14 FCER1G CFI SPANXN5 MBD4 PRX CT45A10
ZNF75A HMBS TRHR HAT1 PLAC8L1 IRF2BPL ZNF501 ANKRD20A1 OCIAD2 LTA4H KCNK3 PUDP MTMR10 TGIF2LY TGIF2LX CEACAM21 CDC5L VPS37A PSMD7 ZIC3 PTTG2 SH2D1B UBE2G2 HSF2 TM4SF4
ICMT N4BP3 RYR1 ATP2B4 KDELR2 SMIM29 RPS4X THUMPD3 SERPING1 RNPEPL1 CELF5 BCDIN3D HSPB7 BTBD17 TCP1 CTSW HPCAL1 ITGA4 NLRP2 P2RX6 MMAA SARDH MAGEE2 ZNF793 PILRB
HECTD2 TTR FSCN2 VWA3A FSCB NCLN CLRN2 H4C7 LIMK1 NANOS1 TMEM33 OR6C74 RIMKLB DBX1 MBD6 GABRA5 OR52A1 KCNH6 EME1 MRPL41 OR2C3 RNF2 RBM34 MPP4 KCNIP2
DCBLD1 ERMARD DYNLT2 SLC15A2 HR TLK1 PLA2G4E S1PR3 SLC29A4 TMEM176B CCDC172 SPNS3 GPR146 IKZF4 CAPNS2 PLS3 MS4A1 GPR65 PPAN-P2RY11 SPOUT1 DNAJC7 SLC30A10 ZWILCH ITFG2 ACD
FABP4 ASIC5 LYSMD4 ATXN3L KCTD2 TRIM26 BTBD8 HSD17B11 TUBA4A TAFA1 USP30 DDI2 SEC63 SMC4 KRTAP2-3 ACTN2 FRMD4A SPANXA1 SPANXD DNAJC25 ERVK3-1 TRAF3IP3 GABRA3 PIKFYVE IDH1
SPINK7 DIDO1 SREBF2 ZG16 RRM1 HAX1 LGALS12 SLC48A1 PON1 SNX11 ECD DLEC1 MYO15B OTOS CAGE1 RIOK1 FA2H LEKR1 MEPE DHTKD1 NKG7 TM4SF5 ZNG1E ZCRB1 IFNA5
PSKH1 SUN1 MYOF NAT10 GCG CEP15 HTR2B GDF15 OR8H1 GDAP1L1 TCEAL4 ALKBH7 MRPS21 FAM234B COL3A1 CIMIP7 PTP4A3 FIGN CXCL14 HOXB4 RAB19 RTN4R NHLH1 PYHIN1 DHX9
EPHB1 PADI6 PRDM2 RNF185 LPA GKN1 OR6M1 ASPN ZNF217 RAD50 RAD23B ARHGAP44 SHH MRPL9 SEMA3D QPRT H3-3A CD180 ZDHHC3 EIF3J GSX1 DHRS4L2 FAM229A PET117 FAM24B
SEC13 SLC39A8 RPL27 GEMIN6 SRSF7 ABRA KIF23 UMOD DCAF4 MUSK FBXL5 ZBED11 HBQ1 ZNF260 DCTN5 PALB2 LRRK1 TOGARAM1 PLA2G4D MELK CCDC73 TRIM40 PPM1F SPAAR GPR3
HOXB8 GCNA GCNT4 DDX53 CRYBB2 OR2G3 ZKSCAN5 SSBP3 BECN2 STS PLP1 ZNF165 IL18 CENPU DRC1 RIC3 MAGEC1 TCEAL6 DEFB104A SKA1 C4BPA PARD3 LIMS1 MUC3B FGL2
MAGEA10 OAF RAB12 KAT5 NXF1 PXK LRRC28 UMPS ZSCAN16 WDR73 PRSS2 IRAG2 MRPL43 THEMIS2 RPS13 TAC1 TSLIG3C PPP3CB GNG2 SNRPA GAS2L3 UBE2I MAPRE1 MEFV MRGPRX2
ERBIN ETV4 GUCY2D SEMA4B GLYATL2 URM1 PGK2 PRKAB1 KRT20 ANXA2R MRC1 SPANXN3 HOXB7 PCNP TBC1D13 SH2D3C HLA-DRA TCP11X2 ARFRP1 GOLGA8B NPBWR2 HMGA1 INTS3 SFTA2 SERHL2
PCDHA6 DMRT3 HECA KBTBD12 POLD4 NPR1 ZNF3 PHLDB2 GLYAT ASIC4 CA3 SLC39A13 TMEM40 TTC21B STX3 RNPC3 RBM28 CATSPER1 OVCA2 SDHAF3 ZBTB38 SLC9B2 DUS3L FTHL17 COL5A3
ZNF420 HORMAD1 TRIM23 KRTAP10-5 PSORS1C1 WIPF2 CKAP5 ZNF823 LOC105378220 PNMA6F ACKR5 PAPPA2 STT3A CIBAR1 CCNC SLC26A3 SFT2D2 COL7A1 NCAPG RAB6A LACTB PARM1 MLXIPL B3GNT5 PPIG
S100A2 CRTC3 COA1 MMUT CD2AP DNM1L YAP1 SERPINB3 SERPINB4 POLR3G ZBTB47 SLC35A3 CACNA1F NEMP1 ADAMTS9 TCP11L2 MTUS1 S100Z CYBB MINDY4 IPO7 ARHGEF9 ADRA1B ZNF729 SET
ZNF317 TBC1D10C ARRDC5 HDAC11 PLAG1 LBP ALS2 WFDC10B SVEP1 POLR2J2 POLR2J SLC35D4 CLDN24 NDUFAB1 CFAP57 MZB1 STK32B CCNB1IP1 MLF1 SAP18 GPBP1L1 GRPR AKAP6 KRT80 SSX1
SNAP47 YWHAQ EID2B SRP14 BPIFA1 ZSCAN4 OR2B3 PCDH11X PCDH11Y SLC4A1 GSDMB ZNF146 KPNA7 WRAP53 MPV17 FBXW8 CD80 PPP4R3B NOP58 TNFRSF9 CSP2 CRYM TSPO2 CAPN9 BARHL2
BLOC1S6 TLR10 CLDN34 SPATA22 USP43 TIMP4 CLASP2 RASL11A LNC-LBCS CD58 OR2W1 RPAIN NINJ1 ZNF558 MBD3L1 OPTC ACSF3 MAGEB6B UGT2B15 ESPL1 TMEM69 FHAD1 POLE2 PHF3 PACC1
FRMD7 RAB40A SCN7A APOC4 GPAM GRPEL2 ANKRD44 MLXIP HBZ SLC16A5 POT1 GPR25 PRPF18 EFHD1 SUB1 CYP4B1 ASB5 DUXB HM13 ZNF397 TRIM38 PCYOX1L AFTPH THSD4 THBS1
OR1E2 OR1E1 TSSK2 PUM2 OR6P1 BBX LIPH ECM2 LRP12 ERAL1 RAG2 CTBP1 TIMM22 MUC17 CCDC183 MOGAT2 PSG2 COL17A1 TTC19 ZSWIM7 MAP3K8 LYZL1 PLGLB1 MACIR NPAP1
SLC18B1 RTRAF CAMSAP1 UQCC4 H2BC21 KLHL36 TMEM126A CCDC70 SPEF1 GPRIN1 SLC16A12 OR6Q1 SGMS2 ZMIZ2 IFNA1 CNIH3 OR1L4 ZNF282 MAGEA3 CAPSL PLEKHG5 EXOSC9 DPP8 PTRH2 RAB11FIP4
MS4A5 SULF1 SPESP1-NOX5 RINT1 TIMELESS VBP1 SLC41A3 OR51F1 OR2T8 CBLIF HTATSF1 DDX47 KDM4C TACC1 GCN1 LMBR1 ATG13 GLYATL3 AADACL2 FER ASB2 EYA3 DPY19L3 KRTAP22-1 CLK4
PHF2 ZNF675 KRT33B ANXA1 PLCB4 RBBP5 GZMA KRT86 CACNA1C MYL12B SERINC3 ATAD3B HMGXB4 AURKAIP1 FCGBP CD82 MRI1 OR5J2 INPP4A ADO CCL25 TGFB1I1 OR10A6 EPSTI1 MED18
CCNJL PDCD5 COL9A1 KREMEN1 SORD FRMD8 MYL4 BBOX1 DEPDC7 AOPEP ZFHX2 THTPA ADAMTS18 FKBP11 SAP30BP KSR1 MEOX1 CSNK1A1L MX2 ABRACL SLC6A6 PRPF19 RPS3A SLC12A3 SPRR2B
DDX6 RFWD3 CFAP107 EDRF1 RASGRP4 RTL8C SEBOX DCP2 THAP3 NTF4 RHOU CHGB ATP5MGL STEAP4 GNL3L ASB4 WARS1 NIPA1 LDLRAD2 USP8 SMIM46 GDF10 PFDN1 ZNF33A CREB5
BRWD3 MC4R LGALS8 ST6GALNAC1 ZNF385D RITA1 HIGD2B BBS4 SRP19 OR10A4 ZNF534 PRR23D2 NCDN IRF9 AFF1 KLRC1 ZKSCAN2 FUBP3 TGIF1 GJD3 MIDN FGF22 ANKRD30B DHRS2 MTFR1
ARCN1 LPAR6 PORCN PHKG1 CLEC12A GLO1 TARM1 SNX20 CYB5R4 CCR1 PBK SGCB TCEAL1 SEPTIN9 VIRMA UBP1 LY6E PLCXD3 OR8U1 ERGIC2 CECR2 TEX47 LASP1NB LCE3D LCE3E
CHRNB1 DDX41 PIGU WNT2B AIG1 IYD DMD UGT1A8 MANBAL RASSF7 ZBTB9 E2F5 PARP16 CLVS2 ABCD3 PPIAP39 SLC24A4 KAT14 PRKD1 LMNTD2 GZMM CMAS NUP35 SMIM40 ZNF440
NLRC4 NEK8 HSF5 NCOR1 BCAS3 LRIG3 BCL2L13 OR13D1 ARL4D SLC39A14 SPINT2 ERP29 RHBDL2 MTF2 NEDD8 NEDD8-MDP1 GMPR2 NPAS4 LAMTOR4 TRIM43B APLNR SNX29 NPIPB2 TUBB3 CTSZ
RHBG PHACTR1 SLC4A4 IQCF1 SCYGR10 TPST1 PTRH1 VSIG10L PRIM2 KLHL15 BMP3 ECRG4 ATP6V0E1 RAD51 MMP14 FXYD6-FXYD2 KRT18 DUXA LARS1 GOLGA6D GOLGA6C GOLGA6B OR7C2 CLEC12B THOC5
CLHC1 COL6A5 MSTN ATG4C PITRM1 TM4SF20 SBDS KLKB1 ATG14 GSG1 GZF1 CPA5 MTMR14 CTSK DYRK4 MIEF2 MMP1 CYSLTR1 CCR6 RIPPLY3 DDX46 MICU3 CCDC32 TEX19 PHF20L1
CILP STK39 PATE4 LHPP CD40 RPL37A CLEC20A HSFY2 PRAMEF13 NDUFAF1 BGLAP OSTN MTRF1 SPINK13 TRAPPC3L NDUFS7 CAMLG LMAN1L EMILIN1 PNLIPRP2 TCEAL7 SBF2 MEX3C WDR88 MRPL58
SMIM47 MED11 SASH1 ABCC1 KCTD4 ARHGAP15 AHR EHBP1L1 CDC45 CHMP2A ARPC2 MUC4 TRMT10A ZNF410 CDIN1 OR10AD1 TMEM161B AGBL1 BCL2L15 RPS24 UROS RBM6 BCCIP GON7 GGA1
TUSC1 TMEM17 DEFB112 AK4 ANGPTL1 BTN3A3 PPIP5K2 GIN1 RTP1 ADAT3 F2RL3 KRTAP20-3 MRPS30 LTN1 NQO2 PEAR1 ADA2 MBD3L2B NASP CATSPERE TP53I13 OR1S2 KCTD5 TRPM5 TAGLN3
UBR7 DLGAP3 ATF5 PLET1 PRKG2 YEATS4 NUPR2 TENT2 CHP2 DAO EFCAB6 NACA RMI2 EVPLL PSRC1 GOLGA6L2 HNRNPA1L3 RNF20 PGAP4 CPB2 KRTAP10-8 PPM1M CSRNP3 FZR1 ZNF559
PSMB11 DNHD1 TMEM225 EDDM3B CAMKK2 SPECC1L VKORC1L1 HCAR3 HCAR2 OR2AG2 APBB2 SUV39H1 HAUS6 CDRT15 TM4SF1 TCEA2 SOX18 ATXN7L3B MAPK10 SLC43A1 PPIAL4A PPIAL4C PICK1 PIK3R4 PPARGC1A
CDSN DAPP1 OTUD7A PTCH2 LCE3A UBE2V2 IL2RA ITPR1 BLM LAMP5 WDFY2 DNASE1L3 RSPH14 RAB36 GLI3 BPIFB1 TYW3 OR6V1 ZNF761 COA7 CMTM1 USP17L1 USP17L4 PIWIL4 PCDHA8
TBC1D31 ZNF713 ITPRIPL2 GALR3 ZNF551 CD70 NME1-NME2 RBM47 MAGED4 FRY UBA52 SPATA31F3 TACR3 ADGRA1 MRPS27 CSTB POLR3A CTNNA1 RGS18 ZNF441 UTP25 RPS6KB2 TRPV1 CTTNBP2NL AZIN2
TGOLN2 TNP1 MAGT1 GNA11 ANXA8L1 NWD1 CLEC17A COASY PIWIL3 SCYGR7 SLC35F2 CLXN OR2A12 ATAD3C OR10G3 PRPF8 ENO2 UPB1 POLM HMOX2 TARS2 MROH7 CCDC90B OC90 EEF2K
PPIL1 TPTE OR5B3 TLNRD1 SPZ1 NPIPB12 TMEM201 RAB25 FAM234A TRPV2 EIF3I DEFB1 FAF2 IFT56 AXDND1 ABCA13 RORB OR1N1 COBLL1 KLHL27 BIK GZMK DEK AK2 ART3
HYAL4 TLN2 CLEC4F CCDC80 CARNS1 PADI3 OR8B4 SYT12 SPINK9 CRPPA RAB39A TPCN2 PWWP3A PCDH17 ZNF169 AMN SPRY3 RPL18A SCNN1D DYNC2H1 A2ML1 WASL-DT PRKCI IFI6 TDRD7
SPRR4 RAB27B CYP3A4 INAVA SHOC2 DIRAS2 KIF5C OR5B12 TTYH3 POP7 DNAJC10 TMEM167B CFHR2 OR10H4 OR5D16 NPIPA5 NBR1 BRCA1 HSP90AB1 CD27 RNASEH2B DNAJC15 NPIPA3 LAIR2 MTMR9
SDHC RNASE10 RTP3 TRIM60 LY6G6F MCM7 OPTN GLOD5 CCDC3 SRMS DDI1 ISY1-RAB43 OR2M3 RAI1 TMEM91 CMTM7 IL36A CCDC74B FAM8A1 NEURL3 SLC3A1 LYPLA2 KLHL40 ARSH PPM1D
WDR5 DMRT1 ARK2C SPIRE2 IQCF5 CCT2 PCK1 KLRD1 L3MBTL1 PARG METTL17 PBX1 WTAP JADE2 PRPS1L1 SYDE1 PCDHB11 PNPT1 CASP10 SPPL2C RND1 STYX TRAFD1 OR2M4 SEPTIN14
GABRR1 NXPE1 MTERF2 KIF22 RPUSD3 GP5 CARD16 ACCSL MT1E RPTOR HMGCS2 TSEN15 COIL MAP3K20 ATF6 CATIP TTC3 EFNA4 EFNA4-EFNA3 GDF5 PDK4 OR6F1 AGXT SP9 KCTD14
MEIS2 GRAMD1C GCSAML DCX SLC26A6 HNRNPCL3 AMELX SEC14L1 ADAMTS12 ENTPD1 NUMA1 ACE2 PANX1 OXSM LRTOMT LRRC51 TECPR2 CINP CHD8 GPSM3 MISP3 IGFBP4 SAXO2 EFL1 ACR
TYRP1 RNF103-CHMP3 TIMD4 PROM2 AKNAD1 CLCC1 ABCB11 MPZL1 TPRG1 SLC35D2 VWCE CTSV AGBL3 DMRTA1 CELA1 GUCY2C PSMA4 ANKRD61 PCDHGA1 GM2A VILL CDC37L1 PSPN FGF11 LLPH
TMPRSS4 SPATA24 CD109 FOXO4 ALKBH2 KATNB1 MCM6 THOC6 GPC6 LSM11 AAK1 CES5A COG3 DUSP29 TMEM207 PPP1R14D ZFY TMEM123 REXO2 METTL6 LEMD3 SLC35A1 PJA2 TRPC5OS IQCN
ASAH2 NAGLU EIF6 BMP8A OR2A2 CDH26 TMEM18 KLK6 OR52K2 RRS1 SLC35E1 LINS1 KCNK16 MTHFD2 FIGNL1 PCMT1 OR52B2 PRSS38 GGTLC1 CSF1 OR6B2 P4HTM VAMP1 CAPN6 NBPF4
BFSP1 AHSG JKAMP L3HYPDH OR5P2 ZNF302 CCNDBP1 LRRN4CL PCDHA1 PWP2 MYH8 ITIH2 MUC20 CRYBA2 CTIF PTPN9 PPP4R4 ACAP1 APCS BTBD2 EGLN2 TMEM128 ADAD2 SCN2A PPP1R2C
SUSD6 ITPR2 TOLLIP TEX50 OR10G6 IFI27 TBX22 FKBP3 APBB3 SLC35A4 TTLL10 RTKN H3-5 ADPGK TDG UQCC6 EGFL7 ATP6V0A4 CDV3 GJB4 ANKRD55 NPS SPINK5 APBB1IP GJE1
SORT1 KCNAB1 PIK3IP1 NPAS1 OR4B1 RTBDN USPL1 CEP83 DEDD2 CDC50A OR1N2 HNMT TCN2 PES1 TAAR5 C1QTNF9 GPC5 RAB5B ITIH1 PLXNB3 RIPOR1 CFTR VNN1 ECT2L POTEF
KCNJ18 CTDP1 UBXN4 TAS2R43 SMPX BAK1 NTMT2 PSMA3 NCBP3 SLITRK1 ARID2 RHOF DOCK11 ARMC10 EIF1B ADAM32 CACNG1 ACACB MSS51 TP53AIP1 ATP6V0D2 PPP1R8 PMFBP1 SMPDL3A KRABD2
ITGAM ODF4 NPY2R NPHP3 RHEX ANKFN1 PRR30 TAS2R31 SOCS5 APOL3 MATN3 OR4K2 SLAMF7 ZIC1 SLC25A38 OR5T2 HEATR5A PYGM KRT2 SENP7 ELL2 ZBED1 DHRSX SLC16A9 HAUS4
AFM GCNT3 PTK2 LYZL4 PNLDC1 UTP14C FGFBP1 MYH6 SYCE2 RMND1 DCPH1 UBE3D WBP2 MSRB2 GPCPD1 SPATA32 KRT5 ASB7 ZNF12 NUDCD3 PSMB6 FARSB TRAPPC1 CNTROB OR51D1
FPGT FPGT-TNNI3K SCARA3 PHEX FOXK2 KCNJ9 PRADC1 CCDC148 PKP4 CBX2 PSG4 TMEM202 DEFB135 OR5BS1 FKBP4 NMNAT3 FGF17 ZC2HC1B XPC ABHD3 SLC2A14 IBSP GNRH2 ARHGAP28 HDGFL1
BTG2 BHLHE22 AMY1B ATF7IP2 SMPDL3B ZNF627 ELOF1 MAF KRT16 B3GNT2 SLC22A10 CGGBP1 TSEN2 RGS6 RNF111 OR2C1 RELB KRTAP9-7 SANBR UQCC3 SLCO6A1 CCT8 GEMIN2 OR5AP2 CCL5
ZNF646 ZNF668 PLA2G2F TIGAR EEF2 IGSF8 OR5K2 MYH13 TVP23B STX18 PACRGL ARHGAP5 RXFP3 MS4A4E MADD TXNDC15 RIMS3 GPR148 SIRT6 ANKRD24 SOX14 NKD2 CPNE8 MIB1 ATP6V1E1

Set: NRL
neural retina leucine zipper. This gene encodes a basic motif-leucine zipper transcription factor of the Maf subfamily. The encoded protein is conserved among vertebrates and is a critical intrinsic regulator of photoceptor development and function. Mutations in this gene have been associated with retinitis pigmentosa and retinal degenerative diseases. [provided by RefSeq, Jul 2008] (NCBI Entrez Gene Database, 4901)
Link: https://ncbi.nlm.nih.gov/gene/4901
